cleft lip-palate-ectodermal dysplasia syndrome
Rattus norvegicus, Alliance of Genome Resources disease annotations

A syndrome characterized by cleft lip, cleft palate, hypodontia, anodontia, microdontia, syndactyly, palmoplantar hyperkeratosis, onychodysplasia, and sparse hair that has material basis in homozygous mutation in the NECTIN1 gene on chromosome 11q23.

Identifier: DOID:0060773
Synonyms: autosomal recessive ectodermal dysplasia; Bustos Simosa Pinto Cisternas syndrome; cleft lip/palate-syndactyly-pili torti syndrome; CLPED1; Ectodermal dysplasia, cleft lip and palate, mental retardation, and syndactyly; Ectodermal dysplasia Margarita island type
Parent terms: is a autosomal recessive disease; is a orofacial cleft 7; is a intellectual disability; is a syndactyly; is a ectodermal dysplasia; is a syndrome
Evidence codes: IEA electronic annotation

Associated genes (1):
- Nectin1 (nectin cell adhesion molecule 1): implicated via orthology, IEA based on NECTIN1 (Hsa), Nectin1 (Mmu)
